alpha-thalassemia myelodysplasia syndrome
Rattus norvegicus, Alliance of Genome Resources disease annotations

A syndrome characterized by acquired alpha-thalassemia in association with a multilineage myelodysplasia that has material basis in somatic mutation in the ATRX gene on chromosome Xq21.1.

Identifier: DOID:0112125
Synonyms: acquired HbH disease; acquired hemoglobin H disease; alpha-thalassemia-myelodysplastic syndrome; ATMDS
Parent terms: is a X-linked monogenic disease; is a myelodysplastic syndrome; is a alpha thalassemia
Evidence codes: IEA electronic annotation

Associated genes (1):
- Atrx (ATRX, chromatin remodeler): implicated via orthology, IEA based on ATRX (Hsa)
